# spinal disease

Organism: Homo sapiens
Source: DISEASES (Jensen lab), knowledge channel; confidence from 1 to 5

A bone disease that is located in the spine.

Genes annotated directly (2):
- SAA1 (serum amyloid A1): confidence 3, AmyCo
- SAA2 (serum amyloid A2): confidence 3, AmyCo

Genes annotated directly: confidence 5, MedlinePlus (33):
- ANKRD11 (ankyrin repeat domain 11)
- CARD9 (caspase recruitment domain family member 9)
- DLL3 (delta like canonical Notch ligand 3)
- ERAP1 (endoplasmic reticulum aminopeptidase 1)
- ERAP2 (endoplasmic reticulum aminopeptidase 2)
- FLNB (filamin B)
- GDF3 (growth differentiation factor 3)
- GDF6 (growth differentiation factor 6)
- HES7 (hes family bHLH transcription factor 7)
- HLA-B (major histocompatibility complex, class I, B)
- IL12B (interleukin 12B)
- IL17A (interleukin 17A)
- IL1A (interleukin 1 alpha)
- IL1R1 (interleukin 1 receptor type 1)
- IL1R2 (interleukin 1 receptor type 2)
- IL23R (interleukin 23 receptor)
- IL27 (interleukin 27)
- IL6R (interleukin 6 receptor)
- LFNG (LFNG O-fucosylpeptide 3-beta-N-acetylglucosaminyltransferase)
- MEOX1 (mesenchyme homeobox 1)
- MESP2 (mesoderm posterior bHLH transcription factor 2)
- MYH3 (myosin heavy chain 3)
- MYO18B (myosin XVIIIB)
- POP1 (POP1 ribonuclease P/MRP subunit)
- PTGER4 (prostaglandin E receptor 4)
- RIPPLY2 (ripply transcriptional repressor 2)
- RMRP (RNA component of mitochondrial RNA processing endoribonuclease)
- SMARCAL1 (SNF2 related chromatin remodeling annealing helicase 1)
- STAT3 (signal transducer and activator of transcription 3)
- TBX6 (T-box transcription factor 6)
- TRAPPC2 (trafficking protein particle complex subunit 2)
- TRPV4 (transient receptor potential cation channel subfamily V member 4)
- TYK2 (tyrosine kinase 2)

Further genes annotated to more specific terms (10):
- FGFR3 (fibroblast growth factor receptor 3)
- RB1 (RB transcriptional corepressor 1)
- ALK (ALK receptor tyrosine kinase)
- PHOX2B (paired like homeobox 2B)
- ERBB2 (erb-b2 receptor tyrosine kinase 2)
- BARD1 (BRCA1 associated RING domain 1)
- KIF1B (kinesin family member 1B)
- AADAC (arylacetamide deacetylase)
- LMO1 (LIM domain only 1)
- MYCN (MYCN proto-oncogene, bHLH transcription factor)

Identifier: DOID:0060564
Synonyms: spinal diseases
Parent terms: is a bone disease
Child terms with annotated genes: spondylocostal dysostosis (6); chronic recurrent multifocal osteomyelitis (2); spondyloepimetaphyseal dysplasia (4); X-linked spondyloepiphyseal dysplasia tarda (1); Klippel-Feil syndrome (4); KBG syndrome (1); high grade glioma (9); spondylitis (17); Spinal Curvatures (3)
